Gene list: C2H2 zinc finger domain binding
Species: Homo sapiens
Database: Harmonizome dataset GO Molecular Function Annotations 2023
Description: Interacting selectively and non-covalently with a C2H2-type zinc finger domain of a protein. The C2H2 zinc finger is the classical zinc finger domain, in which two conserved cysteines and histidines co-ordinate a zinc ion. (Gene Ontology, GO_0070742)
Link: http://amigo.geneontology.org/amigo/term/GO:0070742
Set type: molecular function
Association: gene-molecular function associations from curated gene annotations
Measurement: association by literature curation

Genes (12):
GATA1, GATA2, TAF9, EHMT2, SRRM2, ZXDA, THAP7, MBD2, HMGA2, WT1, ZXDC, LEF1
